Structure: ADLL
Species: Caenorhabditis elegans
Database: Alliance of Genome Resources curated wild-type expression
Description: Amphid neuron, prob. chemosensory
Identifier: WBbt:0003997
Parent terms: is a lateral ganglion left neuron; is a ADL; is a head neuron; is a embryonic cell; part of amphid left sensillum

Genes expressed here (192):
- srz-104: (Nematoda Life Stage, in situ reporter) PMID:29293491
- flp-21: (Nematoda Life Stage, in situ reporter) PMID:15236235; (Nematoda Life Stage, in situ reporter) PMID:14555955; 1 more
- sra-14: (Nematoda Life Stage, in situ reporter) PMID:29293491
- egl-44: (Nematoda Life Stage, in situ reporter) PMID:30291162
- srz-24: (Nematoda Life Stage, in situ reporter) PMID:29293491; (Nematoda Life Stage, in situ reporter) PMID:29672507
- sgk-1: (Nematoda Life Stage, in situ reporter) PMID:15068796
- srz-32: (Nematoda Life Stage, in situ reporter) PMID:29672507; (Nematoda Life Stage, in situ reporter) PMID:29293491
- str-217: (Nematoda Life Stage, in situ reporter) PMID:30258230
- ceh-23: (L4 larva Ce, expression assay) PMID:32814896
- ttx-3: (Nematoda Life Stage, in situ reporter) PMID:11493519
- str-178 (Serpentine receptor class r-10): (Nematoda Life Stage, in situ reporter) PMID:29293491
- srn-1: (Nematoda Life Stage, in situ reporter) PMID:29293491
- srh-5 (Serpentine Receptor, class H): (Nematoda Life Stage, in situ reporter) PMID:29293491
- daf-11: (Nematoda Life Stage, in situ reporter) PMID:32193370
- srz-56: (Nematoda Life Stage, in situ reporter) PMID:29293491
- srz-102: (Nematoda Life Stage, in situ reporter) PMID:29293491
- srh-211: (Nematoda Life Stage, in situ reporter) PMID:29293491
- ceh-39 (Homeobox protein ceh-39): (L4 larva Ce, in situ reporter) PMID:32814896
- hlh-4: (elongating embryo Ce, in situ reporter) PMID:29672507; (larva Ce, in situ reporter) PMID:29672507; 4 more
- srz-99: (Nematoda Life Stage, in situ reporter) PMID:29293491
- kqt-2: (Nematoda Life Stage, in situ reporter) PMID:30775442
- mks-5: (Nematoda Life Stage, in situ reporter) PMID:21689635
- ins-16: (Nematoda Life Stage, in situ reporter) PMID:31676170
- gpa-1: (Nematoda Life Stage, in situ reporter) PMID:33378642; (Nematoda Life Stage, in situ reporter) PMID:10192394
- srh-25: (Nematoda Life Stage, in situ reporter) PMID:24782565
- srh-218: (Nematoda Life Stage, in situ reporter) PMID:29293491
- kqt-3 (Potassium voltage-gated channel subfamily KQT member 1): (Nematoda Life Stage, in situ reporter) PMID:15797864
- ceh-32: (Nematoda Life Stage, immunohistochemistry) PMID:11476572; (L4 larva Ce, expression assay) PMID:32814896
- tbb-4: (Nematoda Life Stage, in situ reporter) PMID:20421600
- ceh-38: (L4 larva Ce, in situ reporter) PMID:32814896
- Y55D5A.1: (Nematoda Life Stage, in situ reporter) PMID:15693946
- mir-234: (3-fold embryo Ce, in situ reporter) PMID:31200102; (adult Ce, in situ reporter) PMID:31200102; 2 more
- ceh-93: (L4 larva Ce, in situ reporter) PMID:32814896
- sri-28: (Nematoda Life Stage, in situ reporter) PMID:29293491
- sri-51: (Nematoda Life Stage, in situ reporter) PMID:15723796
- srv-12: (Nematoda Life Stage, in situ reporter) PMID:29293491
- srt-65: (Nematoda Life Stage, in situ reporter) PMID:29293491
- ceh-89: (L4 larva Ce, expression assay) PMID:32814896
- nssp-62: (Nematoda Life Stage, in situ reporter) PMID:19875417
- srsx-37: (Nematoda Life Stage, in situ reporter) PMID:29293491; (Nematoda Life Stage, in situ reporter) PMID:24782565
- sra-39: (Nematoda Life Stage, in situ reporter) PMID:15618405
- srv-4: (Nematoda Life Stage, in situ reporter) PMID:29293491
- srz-103: (Nematoda Life Stage, in situ reporter) PMID:29293491; (Nematoda Life Stage, in situ reporter) PMID:33378642
- egl-43: (Nematoda Life Stage, immunohistochemistry) PMID:10049362
- sro-1: (Nematoda Life Stage, in situ reporter) PMID:33378642; (Nematoda Life Stage, in situ reporter) PMID:7585938
- srh-130: (Nematoda Life Stage, in situ reporter) PMID:29293491
- msi-1: (Nematoda Life Stage, in situ reporter) PMID:24630719
- odr-8: (Nematoda Life Stage, in situ reporter) PMID:24603482
- srx-44: (Nematoda Life Stage, in situ reporter) PMID:29293491; (Nematoda Life Stage, in situ reporter) PMID:27893361
- gcy-21: (Nematoda Life Stage, in situ reporter) PMID:16547101
- nphp-1: (Nematoda Life Stage, in situ reporter) PMID:15817158; (Nematoda Life Stage, in situ reporter) PMID:15693946
- srv-3: (Nematoda Life Stage, in situ reporter) PMID:29293491
- asna-1: (Nematoda Life Stage, in situ reporter) PMID:17289575
- srh-127 (Serpentine Receptor, class H): (Nematoda Life Stage, in situ reporter) PMID:29293491; (Nematoda Life Stage, in situ reporter) PMID:33378642
- str-90: (Nematoda Life Stage, in situ reporter) PMID:29293491
- srm-4: (Nematoda Life Stage, in situ reporter) PMID:29293491
- srz-1 (Serpentine Receptor, class Z): (Nematoda Life Stage, in situ reporter) PMID:24782565
- svh-1: (Nematoda Life Stage, in situ reporter) PMID:22388962
- ocr-2: (Nematoda Life Stage, in situ reporter) PMID:15673683; (Nematoda Life Stage, in situ reporter) PMID:33378642; 1 more
- nmur-1: (Nematoda Life Stage, in situ reporter) PMID:32350283
- hlh-10: (adult Ce, in situ reporter) PMID:27487365; (larva Ce, in situ reporter) PMID:27487365
- gpa-3 (Guanine nucleotide-binding protein alpha-3 subunit): (Nematoda Life Stage, in situ reporter) PMID:9055081; (Nematoda Life Stage, in situ reporter) PMID:33378642
- srz-4: (Nematoda Life Stage, in situ reporter) PMID:29293491
- srh-220 (Serpentine Receptor, class H): (Nematoda Life Stage, in situ reporter) PMID:28143932; (Nematoda Life Stage, in situ reporter) PMID:27508411
- tmc-1: (Nematoda Life Stage, in situ reporter) PMID:23364694
- rgs-3: (Nematoda Life Stage, in situ reporter) PMID:17196529
- flp-4: (Nematoda Life Stage, in situ reporter) PMID:15236235
- exc-7: (newly molted young adult hermaphrodite Ce, expression assay) PMID:32550450
- arr-1: (Nematoda Life Stage, in situ reporter) PMID:15878875
- hlh-3 (Helix-loop-helix protein 3): (L1 larva Ce, in situ reporter) PMID:27487365; (fully-elongated embryo Ce, in situ reporter) PMID:27487365
- srh-266: (Nematoda Life Stage, in situ reporter) PMID:29293491
- gpa-5 (Guanine nucleotide-binding protein alpha-5 subunit): (Nematoda Life Stage, immunohistochemistry) PMID:15342507
- srh-199: (Nematoda Life Stage, in situ reporter) PMID:29293491
- ceh-44 (Homeobox protein cut-like ceh-44): (L4 larva Ce, expression assay) PMID:32814896
- srh-3: (Nematoda Life Stage, in situ reporter) PMID:29672507
- srh-74: (Nematoda Life Stage, in situ reporter) PMID:29293491; (Nematoda Life Stage, in situ reporter) PMID:29672507
- cam-1: (Nematoda Life Stage, in situ reporter) PMID:10556063
- skn-1: (Nematoda Life Stage, in situ reporter) PMID:33661901
- cnx-1 (Calnexin): (Nematoda Life Stage, in situ reporter) PMID:16256074
- kvs-1: (Nematoda Life Stage, in situ reporter) PMID:12533541
- osm-6: (Nematoda Life Stage, in situ reporter) PMID:9475731
- ift-81: (Nematoda Life Stage, in situ reporter) PMID:17535250
- ntr-2: (Nematoda Life Stage, in situ reporter) PMID:23112336; (Nematoda Life Stage, in situ reporter) PMID:23112335
- ceh-74: (L4 larva Ce, in situ reporter) PMID:32814896
- syg-1: (Nematoda Life Stage, in situ reporter) PMID:19341471
- sri-62: (Nematoda Life Stage, in situ reporter) PMID:29293491
- dyf-3: (Nematoda Life Stage, in situ reporter) PMID:15713455
- ceh-82 (Homeobox domain-containing protein): (L4 larva Ce, in situ reporter) PMID:32814896
- myrf-1: (Nematoda Life Stage, in situ reporter) PMID:21989027
- srh-281: (Nematoda Life Stage, in situ reporter) PMID:24782565
- srg-25: (Nematoda Life Stage, in situ reporter) PMID:29293491
- srb-6: (Nematoda Life Stage, in situ reporter) PMID:7585938; (Nematoda Life Stage, in situ reporter) PMID:33378642; 1 more
- srh-279 (Serpentine Receptor, class H): (Nematoda Life Stage, in situ reporter) PMID:29293491
- srh-234 (Serpentine Receptor, class H): (Nematoda Life Stage, in situ reporter) PMID:27487365; (Nematoda Life Stage, in situ reporter) PMID:25357003
- inx-19: (Nematoda Life Stage, in situ reporter) PMID:17512411; (Nematoda Life Stage, in situ reporter) PMID:23093425
- ceh-100: (L4 larva Ce, expression assay) PMID:32814896
- srd-32: (Nematoda Life Stage, in situ reporter) PMID:29293491
- sra-35: (Nematoda Life Stage, in situ reporter) PMID:29293491
- nlp-8 (SFDRMGGTEFGLM): (Nematoda Life Stage, in situ reporter) PMID:11717458
- srh-68: (Nematoda Life Stage, in situ reporter) PMID:24782565
- nlp-7: (Nematoda Life Stage, in situ reporter) PMID:15620651; (Nematoda Life Stage, in situ reporter) PMID:11717458
- pnc-1: (Nematoda Life Stage, in situ reporter) PMID:24753121
- ceh-21: (L4 larva Ce, in situ reporter) PMID:32814896
- R102.2: (Nematoda Life Stage, in situ reporter) PMID:15693946
- odr-4: (Nematoda Life Stage, in situ reporter) PMID:9590179; (Nematoda Life Stage, in situ reporter) PMID:24603482
- ops-1: (Nematoda Life Stage, in situ reporter) PMID:28193866
- qui-1: (Nematoda Life Stage, in situ reporter) PMID:14988722; (Nematoda Life Stage, expression assay) PMID:35201977
- mapk-15: (Nematoda Life Stage, in situ reporter) PMID:29301909; (Nematoda Life Stage, in situ reporter) PMID:28745435
- sri-50: (Nematoda Life Stage, in situ reporter) PMID:29672507; (Nematoda Life Stage, in situ reporter) PMID:29293491
- ncx-6: (Nematoda Life Stage, in situ reporter) PMID:23893482
- npr-10: (Nematoda Life Stage, in situ reporter) PMID:34465863
- ver-2: (Nematoda Life Stage, in situ reporter) PMID:12161275
- che-3: (Nematoda Life Stage, in situ reporter) PMID:10790327
- ttx-7: (Nematoda Life Stage, in situ reporter) PMID:17158747
- osm-3: (Nematoda Life Stage, in situ reporter) PMID:7714894
- hlh-2: (larva Ce, in situ reporter) PMID:29672507; (Nematoda Life Stage, immunohistochemistry) PMID:9187144; 2 more
- daf-8: (Nematoda Life Stage, in situ reporter) PMID:20081192
- nphp-4: (Nematoda Life Stage, in situ reporter) PMID:15693946
- sri-61 (Serpentine Receptor, class H): (Nematoda Life Stage, in situ reporter) PMID:29672507
- K07C11.10: (Nematoda Life Stage, in situ reporter) PMID:15693946
- ser-6: (Nematoda Life Stage, in situ reporter) PMID:22124329
- ncx-7: (Nematoda Life Stage, in situ reporter) PMID:23893482
- arrd-17: (Nematoda Life Stage, in situ reporter) PMID:22300764
- srw-138: (Nematoda Life Stage, in situ reporter) PMID:29293491
- srh-270: (Nematoda Life Stage, in situ reporter) PMID:29293491
- EGAP5.1: (Nematoda Life Stage, in situ reporter) PMID:19875417
- sri-9: (Nematoda Life Stage, in situ reporter) PMID:29293491
- ceh-88: (L4 larva Ce, in situ reporter) PMID:32814896
- gtr-1: (Nematoda Life Stage, in situ reporter) PMID:23554491
- C33A12.4: (Nematoda Life Stage, in situ reporter) PMID:15693946
- inx-18: (Nematoda Life Stage, in situ reporter) PMID:19621339
- unc-103 (Cyclic nucleotide-binding domain-containing protein;Potassium voltage-gated channel unc-103): (Nematoda Life Stage, in situ reporter) PMID:12684455
- npr-11: (Nematoda Life Stage, in situ reporter) PMID:32576621
- eat-4: (Nematoda Life Stage, in situ reporter) PMID:33378642; (Nematoda Life Stage, in situ reporter) PMID:24243022
- selt-1.1: (all stages Ce, in situ reporter) PMID:28347729
- gpc-1: (Nematoda Life Stage, in situ reporter) PMID:11867526
- srxa-14: (Nematoda Life Stage, in situ reporter) PMID:29293491
- nhr-79: (Nematoda Life Stage, in situ reporter) PMID:10545240
- lin-4: (Nematoda Life Stage, in situ reporter) PMID:22692424
- sru-17: (Nematoda Life Stage, in situ reporter) PMID:29293491
- tub-1: (Nematoda Life Stage, in situ reporter) PMID:16054097
- sre-1: (Nematoda Life Stage, in situ reporter) PMID:7585938; (Nematoda Life Stage, in situ reporter) PMID:28143932; 1 more
- sre-43 (Serpentine Receptor, class E (Epsilon)): (Nematoda Life Stage, in situ reporter) PMID:29293491
- ntr-1: (Nematoda Life Stage, in situ reporter) PMID:23112335
- ceh-58: (L4 larva Ce, expression assay) PMID:32814896
- sra-13: (Nematoda Life Stage, in situ reporter) PMID:29293491
- arrd-4: (Nematoda Life Stage, in situ reporter) PMID:33378642; (Nematoda Life Stage, in situ reporter) PMID:15693946
- dyf-11: (Nematoda Life Stage, in situ reporter) PMID:15693946
- clc-6: (Nematoda Life Stage, in situ reporter) PMID:15693946
- cank-26 (Cilia- and flagella-associated protein 157): (Nematoda Life Stage, in situ reporter) PMID:15693946
- srx-1: (Nematoda Life Stage, in situ reporter) PMID:29293491
- ceh-41: (L4 larva Ce, in situ reporter) PMID:32814896
- daf-41: (Nematoda Life Stage, in situ reporter) PMID:25830239
- tyra-3: (Nematoda Life Stage, in situ reporter) PMID:21412235
- gpa-11: (Nematoda Life Stage, in situ reporter) PMID:10192394
- tax-6: (Nematoda Life Stage, in situ reporter) PMID:11879652
- srh-79: (Nematoda Life Stage, in situ reporter) PMID:29293491
- cog-1: (L4 larva Ce, in situ reporter) PMID:32814896; (Nematoda Life Stage, in situ reporter) PMID:12482710
- sri-45: (Nematoda Life Stage, in situ reporter) PMID:29293491; (Nematoda Life Stage, in situ reporter) PMID:29672507
- dyf-2: (Nematoda Life Stage, in situ reporter) PMID:16957054
- gpa-6: (Nematoda Life Stage, immunohistochemistry) PMID:15342507
- pkc-2: (Nematoda Life Stage, in situ reporter) PMID:28716951
- sri-12: (Nematoda Life Stage, in situ reporter) PMID:29293491
- srz-61: (Nematoda Life Stage, in situ reporter) PMID:29672507
- peli-1: (Nematoda Life Stage, in situ reporter) PMID:21908398
- srh-193: (Nematoda Life Stage, in situ reporter) PMID:29293491
- ncs-1: (Nematoda Life Stage, in situ reporter) PMID:28143932
- jbts-14: (Nematoda Life Stage, in situ reporter) PMID:15693946
- nlp-10: (Nematoda Life Stage, in situ reporter) PMID:11717458
- srz-16: (Nematoda Life Stage, in situ reporter) PMID:29293491
- osm-9: (Nematoda Life Stage, in situ reporter) PMID:9334401; (Nematoda Life Stage, in situ reporter) PMID:33378642
- sru-4: (Nematoda Life Stage, in situ reporter) PMID:24782565
- lin-41: (Nematoda Life Stage, expression assay) PMID:35622497
- sre-44: (Nematoda Life Stage, in situ reporter) PMID:29293491
- lin-11: (L4 larva Ce, in situ reporter) PMID:28215941; (Nematoda Life Stage, in situ reporter) PMID:11546744; 3 more
- sre-21: (Nematoda Life Stage, in situ reporter) PMID:29293491
- srh-4: (Nematoda Life Stage, in situ reporter) PMID:29293491
- srh-132: (Nematoda Life Stage, in situ reporter) PMID:15723796
- unc-9 (Innexin;Innexin unc-9): (Nematoda Life Stage, in situ reporter) PMID:19621339
- lite-1: (Nematoda Life Stage, in situ reporter) PMID:25640076
- sri-26: (Nematoda Life Stage, in situ reporter) PMID:29293491
- srz-6: (Nematoda Life Stage, in situ reporter) PMID:24782565
- maph-9: (Nematoda Life Stage, in situ reporter) PMID:15693946
- ceh-30: (L4 larva Ce, in situ reporter) PMID:32814896
- dkf-1: (Nematoda Life Stage, in situ reporter) PMID:16613841
- ocr-1: (Nematoda Life Stage, in situ reporter) PMID:12160748
- ceh-48: (L4 larva Ce, in situ reporter) PMID:32814896
- gpa-15: (Nematoda Life Stage, in situ reporter) PMID:10192394
- srz-66: (Nematoda Life Stage, in situ reporter) PMID:29672507; (Nematoda Life Stage, in situ reporter) PMID:29293491
- glp-1: (Nematoda Life Stage, in situ reporter) PMID:23305862
- srh-139: (Nematoda Life Stage, in situ reporter) PMID:24782565
- sre-27: (Nematoda Life Stage, in situ reporter) PMID:29293491
